Organism: Candida albicans SC5314
Source: Gene Ontology annotations
Aspect: molecular function
Evidence codes: IBA biological aspect of ancestor

Genes annotated directly (1):
- RMP1 (Rmp1p): enables, IBA

GO term: rRNA primary transcript binding
Binding to an unprocessed ribosomal RNA transcript.
Identifier: GO:0042134
Synonyms: pre-rRNA binding
Parent terms: is a rRNA binding
